Organism: Bos taurus
Source: Gene Ontology annotations
Aspect: molecular function
Evidence codes: IBA biological aspect of ancestor; IEA electronic annotation

Genes annotated directly (1):
- BHMT2: enables, IBA; IEA

GO term: S-methylmethionine-homocysteine S-methyltransferase activity
Catalysis of the reaction: S-methyl-L-methionine + L-homocysteine = 2 L-methionine + H+.
Identifier: GO:0061627
Parent terms: is a S-methyltransferase activity
